Relations of Homo sapiens BMP2K in MSigDB transcription factor motif sets, through Pathway Commons

BMP2K has its expression controlled by ARNT; ELK1; GABPA; GABPB2; MAX; MYC; MYCN; REL; RELA.